ITIH1 (Homo sapiens): relations recorded in curated interaction databases

ITIH1 interacts with ADGRG2 (HPRD) [PMID 15174051]; ADRA1B (HPRD) [PMID 15174051]; AGA (HPRD) [PMID 15174051]; AGPAT1 (BioGRID) [PMID 33961781]; AHSG (HPRD) [PMID 15174051]; ALB (IntAct/BioGRID/HPRD) [PMID 15174051]; AMPD3 (HPRD) [PMID 15174051]; AP1M1 (HPRD) [PMID 15174051]; AP4E1 (HPRD) [PMID 15174051]; APOA1 (HPRD) [PMID 15174051]; APOA2 (HPRD) [PMID 15174051]; APOA4 (HPRD) [PMID 15174051]; APOC1 (HPRD) [PMID 15174051]; APOC2 (HPRD) [PMID 15174051]; APOC3 (HPRD) [PMID 15174051]; APOE (HPRD) [PMID 15174051]; ATM (HPRD) [PMID 15174051]; BBC3 (HPRD) [PMID 15174051]; CABLES1 (HPRD) [PMID 15174051]; CAMTA1 (HPRD) [PMID 15174051]; CCR1 (BioGRID) [PMID 33961781]; CDC45 (HPRD) [PMID 15174051]; CDCP1 (HPRD) [PMID 15174051]; CEP44 (HPRD) [PMID 15174051]; CFB (HPRD) [PMID 15174051].
ITIH1 interacts with CFD (HPRD) [PMID 15174051]; CFH (HPRD) [PMID 15174051]; CHKB (HPRD) [PMID 15174051]; CLCA2 (HPRD) [PMID 15174051]; CNOT1 (HPRD) [PMID 15174051]; CRB1 (HPRD) [PMID 15174051]; CROT (HPRD) [PMID 15174051]; CST3 (HPRD) [PMID 15174051]; CTSL (HPRD) [PMID 15174051]; DCD (HPRD) [PMID 15174051]; DERL1 (HPRD) [PMID 15174051]; DGKG (HPRD) [PMID 15174051]; DICER1 (HPRD) [PMID 15174051]; DMD (HPRD) [PMID 15174051]; F2 (HPRD) [PMID 15174051]; F7 (HPRD) [PMID 15174051]; FGA (HPRD) [PMID 15174051]; FN1 (BioGRID/HPRD) [PMID 15174051, 23750785]; GABBR1 (HPRD) [PMID 15174051]; GARIN5B (HPRD) [PMID 15174051]; GCN1 (HPRD) [PMID 15174051]; GFAP (HPRD) [PMID 15174051]; GJC2 (HPRD) [PMID 15174051]; GNG8 (BioGRID) [PMID 33961781]; GRAP2 (HPRD) [PMID 15174051].
ITIH1 interacts with GSN (HPRD) [PMID 15174051]; HP (HPRD) [PMID 15174051]; HPX (HPRD) [PMID 15174051]; HSP90AA1 (BioGRID) [PMID 31273033]; IGDCC4 (HPRD) [PMID 15174051]; IGHG1 (HPRD) [PMID 15174051]; IGKC (HPRD) [PMID 15174051]; ITGA2 (HPRD) [PMID 15174051]; ITGB5 (HPRD) [PMID 15174051]; JARID2 (HPRD) [PMID 15174051]; KCNMA1 (HPRD) [PMID 15174051]; KLK10 (BioGRID) [PMID 33961781]; KLK3 (HPRD) [PMID 15174051]; KRT1 (HPRD) [PMID 15174051]; KRT10 (HPRD) [PMID 15174051]; KRT13 (HPRD) [PMID 15174051]; KRT14 (HPRD) [PMID 15174051]; KRT16 (HPRD) [PMID 15174051]; KRT5 (HPRD) [PMID 15174051]; KRT6A (HPRD) [PMID 15174051]; KRT6B (HPRD) [PMID 15174051]; KRT9 (HPRD) [PMID 15174051]; LAT (HPRD) [PMID 15174051]; LDB3 (HPRD) [PMID 15174051]; MATN2 (BioGRID) [PMID 33961781].
ITIH1 interacts with MIA2 (HPRD) [PMID 15174051]; MYL4 (HPRD) [PMID 15174051]; NCOA3 (HPRD) [PMID 15174051]; NLRC4 (HPRD) [PMID 15174051]; NPHS1 (HPRD) [PMID 15174051]; OBSL1 (HPRD) [PMID 15174051]; ONECUT1 (BIND) [PMID 14988562]; OR2T6 (HPRD) [PMID 15174051]; OR3A2 (HPRD) [PMID 15174051]; OR8D2 (HPRD) [PMID 15174051]; PALB2 (HPRD) [PMID 15174051]; PCDH1 (HPRD) [PMID 15174051]; PCED1B (HPRD) [PMID 15174051]; PDE4B (HPRD) [PMID 15174051]; PDZRN4 (HPRD) [PMID 15174051]; PEG3 (HPRD) [PMID 15174051]; PF4V1 (HPRD) [PMID 15174051]; PHF11 (BioGRID) [PMID 33961781]; PIK3CA (IntAct/BioGRID) [PMID 18230642, 18624398]; PLA2G4F (HPRD) [PMID 15174051]; PLAG1 (HPRD) [PMID 15174051]; POU6F2 (HPRD) [PMID 15174051]; PPBP (HPRD) [PMID 15174051]; PRG4 (HPRD) [PMID 15174051]; PRSS3 (HPRD) [PMID 15174051].
ITIH1 interacts with QTRT2 (HPRD) [PMID 15174051]; RANBP2 (HPRD) [PMID 15174051]; RANBP3 (HPRD) [PMID 15174051]; RESF1 (HPRD) [PMID 15174051]; RHBDD1 (BioGRID) [PMID 33961781]; RLF (HPRD) [PMID 15174051]; RYR2 (HPRD) [PMID 15174051]; SACS (HPRD) [PMID 15174051]; SCAF1 (HPRD) [PMID 15174051]; SCN5A (HPRD) [PMID 15174051]; SEC61B (HPRD) [PMID 15174051]; SEMA6C (HPRD) [PMID 15174051]; SENP2 (BioGRID) [PMID 29969578]; SERPING1 (HPRD) [PMID 15174051]; SETX (HPRD) [PMID 15174051]; SFXN4 (BioGRID) [PMID 33961781]; SGO2 (HPRD) [PMID 15174051]; SH3BP5 (HPRD) [PMID 15174051]; SLA2 (HPRD) [PMID 15174051]; SLC1A5 (HPRD) [PMID 15174051]; SLC25A13 (HPRD) [PMID 15174051]; SLC9A8 (HPRD) [PMID 15174051]; SORBS3 (HPRD) [PMID 15174051]; SOX2 (BioGRID) [PMID 34732716]; SOX4 (BioGRID) [PMID 25969425].
ITIH1 interacts with SPAST (HPRD) [PMID 15174051]; SPATA31A7 (HPRD) [PMID 15174051]; ST13 (HPRD) [PMID 15174051]; THRAP3 (HPRD) [PMID 15174051]; TIAM1 (HPRD) [PMID 15174051]; TLN2 (HPRD) [PMID 15174051]; TMEM115 (HPRD) [PMID 15174051]; TOMM40 (IntAct/BioGRID) [PMID 26496610]; TRAPPC11 (HPRD) [PMID 15174051]; TSC22D1 (HPRD) [PMID 15174051]; TTN (HPRD) [PMID 15174051]; TTPAL (HPRD) [PMID 15174051]; TTR (HPRD) [PMID 15174051]; UBE2U (BioGRID) [PMID 33961781]; ZNF232 (HPRD) [PMID 15174051]; ZNF292 (HPRD) [PMID 15174051].